# 18992152-table3

Organism: Homo sapiens
Source: Harmonizome dataset GeneSigDB Published Gene Signatures
Set type: PubMedID
Association: gene-PubMedID associations by PubMedID of publication reporting gene signature
Measurement: association by data aggregation

Genes (31):
BUB1B CCNA1 CCNA2 CCNB2 CDK4 CENPA COL11A1 COL1A1 COL1A2 COL5A2 COL6A3 FSCN1 KIT MAD2L1 MAF MSH6 MYC NMB PCNA PLS3 PRC1 PTTG1 RABL2A RABL2B RACGAP1
RALA RAN RANBP1 RAP2B RFC4 RFC5

Study: PMID:18992152
Link: http://genesigdb.org/genesigdb/signaturedetail.jsp?signatureId=18992152-table3
